MACROPHAGE
Homo sapiens, Enrichr library TISSUES Curated 2025

Set type: genes or proteins expressed in a tissue or cell type
Resource: https://tissues.jensenlab.org/Search

Genes (39):
ABCA10, ABCA6, ABCA7, ABCA9, B2M, CASP1, CCL22, CCR5, CCRL2, CES1, CES2, CHIT1, CLEC4D, CMPK1, CTSS, EMILIN2, FCAR, FUOM, GPD1, HBEGF, IL1B, JOSD2, M1AP, MAP4K3, MAP4K4,
MMP12, NDUFA2, OSCAR, PPARG, SIGLEC5, SLAMF7, SLC66A1, SOAT1, SUV39H1, TLR5, TM4SF19, TMEM176B, TYROBP, VMO1
